Gene set: GOBP_POSITIVE_T_CELL_SELECTION
Species: Homo sapiens
Database: MSigDB 2026.2.Hs, GO biological process
Description: positive T cell selection
Exact source: GO:0043368

Members (40):
- BATF (basic leucine zipper ATF-like transcription factor)
- BRD2 (bromodomain containing 2)
- BRD4 (bromodomain containing 4)
- CD3D (CD3 delta subunit of T-cell receptor complex)
- CD3E (CD3 epsilon subunit of T-cell receptor complex)
- CD3G (CD3 gamma subunit of T-cell receptor complex)
- CD69 (CD69 molecule)
- CTSL (cathepsin L)
- EP300 (EP300 lysine acetyltransferase)
- FOXN1 (forkhead box N1)
- FOXP3 (forkhead box P3)
- IL12B (interleukin 12B)
- IL12RB1 (interleukin 12 receptor subunit beta 1)
- IL23A (interleukin 23 subunit alpha)
- IL23R (interleukin 23 receptor)
- IL6 (interleukin 6)
- IL6R (interleukin 6 receptor)
- IL6ST (interleukin 6 cytokine family signal transducer)
- IRF4 (interferon regulatory factor 4)
- JAK1 (Janus kinase 1)
- JAK3 (Janus kinase 3)
- LGALS1 (galectin 1)
- LOXL3 (lysyl oxidase like 3)
- LY9 (lymphocyte antigen 9)
- MTOR (mechanistic target of rapamycin kinase)
- NFATC3 (nuclear factor of activated T cells 3)
- OPA1 (OPA1 mitochondrial dynamin like GTPase)
- PTPN2 (protein tyrosine phosphatase non-receptor type 2)
- SHH (sonic hedgehog signaling molecule)
- SLAMF6 (SLAM family member 6)
- SOCS3 (suppressor of cytokine signaling 3)
- SPN (sialophorin)
- STAT3 (signal transducer and activator of transcription 3)
- STAT5A (signal transducer and activator of transcription 5A)
- TBX21 (T-box transcription factor 21)
- THEMIS (thymocyte selection associated)
- TNFSF18 (TNF superfamily member 18)
- TOX (thymocyte selection associated high mobility group box)
- ZAP70 (zeta chain of T cell receptor associated protein kinase 70)
- ZFPM1 (zinc finger protein, FOG family member 1)
